regulation of glial cell differentiation (GO:0045685)
Mus musculus, miEAA, GO Annotations indirect mature

microRNAs (13):
- mmu-miR-103-3p
- mmu-miR-128-3p
- mmu-miR-137-3p
- mmu-miR-149-5p
- mmu-miR-15a-5p
- mmu-miR-17-5p
- mmu-miR-223-3p
- mmu-miR-24-3p
- mmu-miR-301b-3p
- mmu-miR-34b-5p
- mmu-miR-541-5p
- mmu-miR-758-3p
- mmu-miR-9-5p
